Organism: Homo sapiens
Source: Enrichr library Reactome 2022
Set type: genes taking part in a curated pathway
Resource: https://reactome.org/download-data

Genes (26):
- ATP6V1H (ATPase H+ transporting V1 subunit H)
- B2M (beta-2-microglobulin)
- CORO1A (coronin 1A)
- CTSG (cathepsin G)
- DUSP16 (dual specificity phosphatase 16)
- ENO1 (enolase 1)
- GSK3A (glycogen synthase kinase 3 alpha)
- HGS (hepatocyte growth factor-regulated tyrosine kinase substrate)
- KPNA1 (karyopherin subunit alpha 1)
- KPNB1 (karyopherin subunit beta 1)
- LTF (lactotransferrin)
- MAPK1 (mitogen-activated protein kinase 1)
- MAPK3 (mitogen-activated protein kinase 3)
- MRC1 (mannose receptor C-type 1)
- NANOS2 (nanos C2HC-type zinc finger 2)
- PGK1 (phosphoglycerate kinase 1)
- RAB5A (RAB5A, member RAS oncogene family)
- RAB7A (RAB7A, member RAS oncogene family)
- RNF213 (ring finger protein 213)
- RPS27A (ribosomal protein S27a)
- TLR2 (toll like receptor 2)
- TRIM27 (tripartite motif containing 27)
- UBA52 (ubiquitin A-52 residue ribosomal protein fusion product 1)
- UBB (ubiquitin B)
- UBC (ubiquitin C)
- VPS33B (VPS33B late endosome and lysosome associated)

Set: Infection With Mycobacterium Tuberculosis R-HSA-9635486
